Organism: Homo sapiens
Source: Harmonizome dataset CCLE Cell Line Gene Expression Profiles
Set type: cell line
Association: gene-cell line associations by differential expression of gene across cell lines
Measurement: gene expression by microarray

High expression (338):
GAGE1, ART1, FILIP1, ZNF766, ERBIN, FAM133A, FN3KRP, SLCO4C1, TAFA2, ALKBH8, SLC4A7, TEKT1, DCAF4L2, TAF9, ZNF385D, CENPK, TTTY5, RSPRY1, CCDC185, PCDHA3, ATG10, WDR45B, CNEP1R1, SPATA4, CFAP100,
USP26, ZBED11, EEF1AKMT2, MOCS2, MRFAP1, PCDHB3, DSN1, ERC1, RIOK2, CPED1, GARIN6, MGARP, C8orf48, PRPS1L1, RBPMS, PCDHA6, CCNB1, PHAX, VSX1, FAM170A, ASB5, DMRTA1, KLF17, SPATC1, SNORD8,
PDCL2, SLC16A11, KPNA2, TMA16, SPEF1, COX7B2, SCT, ZNF624, DDX53, LOC221122, ZCCHC4, LOC100268168, LRIG3, HOXC8, BANF2, NAA15, EFHB, TMC1, MAGI1-IT1, POLR3F, ETF1, FSTL5, DHX29, ANGPTL8, XTBD1,
RAD21L1, CHIT1, TP53TG5, SRFBP1, CBR4, HNRNPA1, SUN3, PCDHB13, MT3, SLITRK2, CAPS2, SCOC, TEX47, UFSP2, FZD2, MAP9, PXDNL, NPFFR2, PPP1R3C, NR5A1, FATE1, LOC100505811, SFR1, FGB, HEPACAM,
C5orf24, CCNB3, KLHL4, POGLUT3, BIRC5, NCKAP1, SEMA3E, ZNF804A, RS1, TAC4, MED7, METTL23, UBASH3B, ADORA2B, ALX1, PABPC5, LVRN, BMP5, LINC00410, PDHA2, THOC7, MDGA1, IGLON5, NEDD4, ERCC6L,
TRAV20, FAM53A, SPDL1, ELMOD2, CFAP73, PLRG1, NAF1, KIF20B, LAMA3, ARHGAP28, KLHL10, PRIMPOL, CHIC1, ENPP7, ARL10, ABCE1, NCR1, LOC100631378, PADI2, CCDC137, CEP55, TRIM50, TSC22D2, CENPI, CIMAP3,
FBXL5, LOC340107, HCRTR1, GOT1L1, LOC100507562, RAD51AP1, FOXP3, MMP1, HOATZ, UBE2D2, WDR17, POU3F4, CCL2, ZACN, TSPO2, VEZT, CENPH, LALBA, WNT5B, DEPDC1, SPINT3, FAM238C, CHST7, GLP1R, CHCT1,
MYADML2, APOL5, CECR7, CSDC2, PAQR5, BRD7P3, LOC145783, TNRC6A, KIAA0825, ESF1, STAB2, WFDC10A, H1-1, SLC38A2, DLC1, NUDT12, OR51B5, GCFC2, LOC257396, HEATR3, PRR16, ZNF366, LOC100505498, LOC100506272, ALG10,
FNDC7, RNF17, RERG, AKNAD1, LYSMD3, SHISA2, PLAC1, FLJ45513, RAD50, PRPS1, TTC23L, KAAG1, HGFAC, C1QTNF12, CLEC10A, ADIG, SERPINA7, BTG4, CPA4, CFAP300, SLX9, PTPN13, RBM20, SYT16, FAM135A,
SRP72, IAPP, SACS, CEP126, TM6SF2, SERPINB7, TPPP2, LRRC40, LOC339975, SEC22C, GFAP, WNT2B, PCDHA2, TRAV36DV7, C8A, RNF182, NAA40, CETN3, NRIP2, ANGPTL4, PIH1D2, RBP5, UBE2K, SFTA1P, TMED7,
PSMD7, TCEAL1, TMEM156, KLHL5, NPLOC4, FKBP1A, AVPR2, NEXN-AS1, NUP210L, PPME1, CIMIP6, KCMF1, HSPB9, PTBP2, LILRA4, SHCBP1, PFKFB3, FUT5, XIRP2, KCNC3, SLC35F2, PSMA8, LOC339803, BBS10, PPP4R3C,
LOC286114, GARIN4, TSGA13, TRAV8-3, LINC00470, ELMOD1, IL3, MORN3, SLC6A11, KCNE2, FAM47A, PGRMC2, PCDHGB5, COL21A1, SLC30A8, OR52A1, SMTNL1, ZNF367, PDE6G, IL31RA, MYORG, GPR37L1, LILRP2, CWC27, TCP11,
KLK2, IPO7, C1D, FBXL21P, GJA3, MYH8, GIP, TCF21, SGCZ, PMCHL1, YTHDC2, LINC00189, TMEM14B, UBA2, RPAP3, DNAJA2, FLJ37201, DNM1P46, CYLC1, SEC61A2, LOC100506175, DPH6, TNNT3, FITM2, PCDHGB6,
AMFR, PRDM12, OR51B4, RSPH4A, DHRS7C, LOC100505555, CACNG7, MAP4K3, ZNF33B, HTR3B, ZSCAN20, CHMP6, KIF20A

Low expression (297):
ANKRD10, TNRC18, POLR1D, MAMDC4, H3C7, TLCD3B, NT5C, CLK2, ING1, MAP6D1, CARS2, JOSD1, GRIK3, NDUFA7, COX5B, SUSD6, TBCK, RABL3, GLRA3, RAPGEF4, TARBP1, PIK3R2, ATP1B2, BBC3, ADH1C,
PPM1D, GPAM, MXD1, SRI, KMT2C, FAR1, TGDS, VWA8, ACTR1B, XPNPEP3, VPS26C, PIM2, PISD, DUOXA2, NOXA1, LOC148696, PTPN18, FLOT2, PLPPR2, ARHGEF2, NDUFA13, CD320, DUS1L, LOC100507537, MAP3K9,
ZNF687, ZKSCAN1, SAV1, METTL13, MYCBP2, PTPRC, CDK13, AKR1B1, SAPCD2, NPHP4, PYCR1, PCDHGB7, ARF1, MOAP1, MCCC1, ZHX2, RIPOR2, ZNF660, BBLN, RALGDS, IFNA8, SMARCD2, EEFSEC, GSX2, NXPE3,
SLC12A9, GRAMD4, DNM2, INPP5E, STK24, PAK1, ZNF354A, KBTBD2, ZNF785, ZXDC, OCEL1, NSUN3, ZC3H11A, MBOAT2, AACS, RAB3GAP2, TFEC, B4GALT3, UGT2B4, INTS14, DPP8, PER2, ZBTB43, FBXL6, EIF2B5,
ARRDC1, PDCD6, STAT2, ZNF324, KLHL28, SLC35E1, ABI3BP, PSKH1, AGTR2, EDC4, LONP1, RNASET2, GDAP1L1, COX19, RBM26, SETD1B, RCBTB2, DHX8, SMDT1, LOC401463, HDAC4, ZNF398, EML6, ERCC3, SLC35G3,
LINS1, CYP7A1, FOXL2, LOC100507221, JTB, ARGLU1, GGA1, SETD4, COG2, SERPINB3, POU2F3, PPA2, CUX1, GUK1, CLEC16A, REV1, VWA7, ATP13A1, DDX49, UBAC2, SESN1, NXF3, ZSCAN29, CELSR2, SEC16A,
UBN2, ARVCF, RCOR3, PIGN, B3GNT3, ATP6V0A2, USP8, ACOXL, PRRC2B, ZRANB3, CMKLR2, CAPN6, IMPDH1, UBE2F, MMP25, ZNF789, JMJD8, ZZEF1, LTB4R, GPR174, CCL25, RCSD1, NAXD, ZNF622, ANAPC2,
LRFN4, OR1A1, RND1, ACSF3, BRAF, DCAF12, REPIN1, SMIM19, HOMEZ, POLR2J, E2F4, LOC100130987, PROK2, NMB, MZT2B, SPG11, BCR, MEX3D, TENT4A, HLCS, TCF25, HOXD11, H2BC17, LOC728392, ACTR3B,
HMX1, RB1, CSNK1A1P1, ARHGEF7, COG3, PSG2, LRP8, MFSD8, BSG, CNNM3, LOC100506388, RTL6, KCNAB1, DNAJC3-DT, TARS2, KDM4B, DCAF11, SLC2A1, DGKZ, GFM1, GBA2, AKAP13, LOC100506974, OR2J2, CES2,
TYRO3, PHF2, SGSM3, FOXO4, ABHD18, OGDH, H2BC9, RPL36, MAPKAPK5, MIGA2, BORA, ACYP2, OPN3, MEF2A, KMT5A, FEM1A, TIMM29, POGZ, C1orf35, RFXANK, SLC25A36, KLHL26, AFM, TFDP1, LMTK2,
TPRA1, COL15A1, EIF4EBP2, OTULIN, RNPEP, TDRD3, FYB1, LOC401176, ALAD, TMEM39A, TRAV23DV6, ACO2, FCSK, NPTX1, COX4I1, TBC1D13, S100A7A, USE1, GORAB, SSBP3, CATSPERE, FAM120A, HES6, C19orf25, KDM4C,
CYB561D1, CDK10, SLC39A4, ARMC10, WDR37, MAN2B1, TARS3, ZNF792, PIAS4, TMCC1, FMOD, DKFZP586I1420, ORM2, RAB36, CCNL1, SERP1, PLD6, CSF3, CCDC146, ADCY4, FLAD1, RAB3C

Gene list: HLE
Human lens epithelial cell line. (BRENDA Tissue and Enzyme Source Ontology, BTO_0003072)
